Organism: Mus musculus
Source: CellMarker 2.0
Tissue: Lymph node
Condition: Colorectal Cancer

Marker genes (4):
- Lyve1 (lymphatic vessel endothelial hyaluronan receptor 1): experiment (PMID 22938466)
- Vegfd (vascular endothelial growth factor D): experiment (PMID 22938466)
- Flt4 (FMS-like tyrosine kinase 4): experiment (PMID 22938466)
- Vegfc (vascular endothelial growth factor C): experiment (PMID 22938466)

Cell type: Lymphatic endothelial cell, Lymph node, Colorectal Cancer
Cell Ontology: CL:0002138
Papers: New model of in-situ xenograft lymphangiogenesis by a human colonic adenocarcinoma cell line in nude mice. Asian Pacific journal of cancer prevention : APJCP 2012 (PMID 22938466)
